# positive regulation of B cell differentiation (GO:0045579)

Organism: Rattus norvegicus
Source: miEAA, GO Annotations indirect mature

microRNAs (1):
rno-miR-542-3p
